E2F6 (E2F transcription factor 6) (part 3 of 7)
Homo sapiens, UniBind robust binding sites

Method: ChIP-seq peaks with a well-placed motif match, within 1000 bases of a transcription start site; from most of the collection's experiments

Genes with a site, most supported first, continued:
ENSG00000226465 ENSG00000227195 HM13 HM13-AS1 ENSG00000289875 BCL2L1 TPX2 ENSG00000289492 TTLL9 PDRG1 TM9SF4 ASXL1 NOL4L MAPRE1 SNTA1 CBFA2T2 ACTL10 E2F1 ZNF341 LOC124904890 RALY RALY-AS1 XPOTP1 AHCY MAP1LC3A
PIGU NCOA6 MYH7B GSS TRPC4AP EDEM2 AL356652.1 MMP24 MMP24OS EIF6 ENSG00000235214 UQCC1 GDF5 CEP250 ERGIC3 SPAG4 ROMO1 NFS1 RBM39 ENSG00000289872 PHF20 AL035420.1 AL035420.3 EPB41L1 AAR2
DLGAP4 TGIF2 TGIF2-RAB5IF RAB5IF DSN1 MTCL2 SAMHD1 RBL1 AL136172.1 MANBAL SRC BLCAP TTI1 RPRD1B TGM2 SNHG17 SNHG11 RALGAPB ACTR5 PPP1R16B SACK1D TOP1 PLCG1 PLCG1-AS1 ZHX3
LPIN3 SRSF6 ENSG00000288000 L3MBTL1 MYBL2 OSER1 OSER1-DT FITM2 TTPAL PKIG ADA LINC01260 KCNK15 YWHAB AL008725.1 PABPC1L TOMM34 STK4 STK4-DT RBPJL SDC4 SYS1 SYS1-DBNDD2 DBNDD2 TNNC2
SNX21 CTSA NEURL2 PLTP PCIF1 AL162458.1 NCOA5 CDH22 SLC35H1 LOC124904917 SLC2A10 ZMYND8 ENSG00000289848 PREX1 ARFGEF2 CSE1L CSE1L-DT STAU1 ZNFX1 ZFAS1 SNORD12C ENSG00000274760 ENSG00000277830 KCNB1 B4GALT5
SLC9A8 RNF114 SNAI1 UBE2V1 PEDS1 PEDS1-UBE2V1 AL161937.1 LINC01275 CEBPB CEBPB-AS1 PTPN1 RIPOR3 PARD6B ADNP ADNP-AS1 DPM1 MOCS3 KCNG1 NFATC2 ZFP64 MC3R MIMS2 AURKA CSTF1 TFAP2C
RAE1 RBM38 CTCFL VAPB STX16 STX16-NPEPL1 GNAS ENSG00000225806 NELFCD ENSG00000285091 CTSZ ATP5F1E ENSG00000289837 SYCP2 FAM217B PPP1R3D TAF4 LOC105372705 LSM14B ENSG00000289236 MTG2 ENSG00000289537 ENSG00000130703 ADRM1 CABLES2
SLCO4A1 AL357033.3 MRGBP OGFR OGFR-AS1 DIDO1 GID8 YTHDF1 EEF1A2 PPDPF GMEB2 MHENCR STMN3 RTEL1 ARFRP1 ZGPAT TPD52L2 ENSG00000268858 ENSG00000290226 DNAJC5 UCKL1 ZNF512B SAMD10 PRPF6 TCEA2
OPRL1 RGS19 LKAAEAR1 MYT1 HSPA13 USP25 CXADR BTG3-AS1 BTG3 C21orf91 NCAM2 MRPL39 ATP5PF GABPA APP APP-DT LTN1 RWDD2B CCT8 ENSG00000156273 SCAF4 HUNK MIS18A CFAP298 CFAP298-TCP10L
PAXBP1 EPCIP-AS1 IFNAR2 IFNAR2-IL10RB IFNAR1 ENSG00000289238 GART DONSON ENSG00000237945 ATP5PO SLC5A3 MRPS6 ENSG00000272657 RCAN1 ENSG00000288711 ENSG00000159216 LINC01436 CBR3-AS1 DOP1B MORC3 AP000692.2 CHAF1B ATP5MFP1 HLCS HLCS-AS1
TTC3 PIGP AP001432.1 VPS26C AP001412.1 DYRK1A AP001437.1 AP001437.2 ETS2 PSMG1 AF129408.1 BRWD1 ENSG00000255568 HMGN1 GET1 GET1-SH3BGR LCA5L SH3BGR BACE2 MIR3197 PRDM15 C2CD2 ZNF295-AS1 ZBTB21 WDR4
PKNOX1 HSF2BP RRP1B PDXK AGPAT3 TRAPPC10 PFKL UBE2G2 ENSG00000236519 SUMO3 PTTG1IP ENSG00000289009 SLX9 LINC01547 ADARB1 SSR4P1 ENSG00000273796 COL18A1 SLC19A1 ENSG00000288885 PCBP3 COL6A1 COL6A2 ENSG00000227438 LSS
MCM3AP-AS1 C21orf58 PCNT PRMT2 GAB4 IL17RA HDHD5 HDHD5-AS1 CECR2 MICAL3 PEX26 AC016027.1 ENSG00000288683 USP18 DGCR2 AC004471.1 ESS2 ENSG00000260924 ENSG00000289481 SLC25A1 CLTCL1 ENSG00000287146 HIRA MRPL40 UFD1-AS1
C22orf39 UFD1 CDC45 SEPTIN5 SEPT5-GP1BB GP1BB TBX1 COMT ARVCF TANGO2 DGCR8 TRMT2A RANBP1 RTN4R DGCR6L AC007663.3 AC007663.4 ZNF74 KLHL22 SNAP29 PI4KA CRKL AIFM3 ENSG00000285314 THAP7-AS1
THAP7 YDJC SDF2L1 LOC107985532 MIR301B MAPK1 PPM1F ENSG00000224086 TOP3B ZNF280B RSPH14 RAB36 ZDHHC8BP GUSBP11 ENSG00000290440 ZNF70 MMP11 SMARCB1 DERL3 SLC2A11 AP000350.5 MIF CABIN1 SPECC1L SPECC1L-ADORA2A
ADORA2A UPB1 ADORA2A-AS1 LRRC75B SGSM1 KIAA1671 GRK3 GRK3-AS1 MYO18B HPS4 SRRD TFIP11 TFIP11-DT TPST2 PITPNB TTC28-AS1 ENSG00000277460 TTC28 HSCB CHEK2 CCDC117 XBP1 Z93930.2 ZNRF3 ZNRF3-AS1
EMID1 RHBDD3 EWSR1 GAS2L1 RASL10A AC002059.1 AP1B1 ENSG00000290778 NEFH AC000035.1 NF2 LIF LIF-AS2 CASTOR1 MTFP1 SEC14L4 SEC14L6 PES1 OSBP2 MORC2 TUG1 SMTN LIMK2 PIK3IP1 ENSG00000228839
PATZ1 ENSG00000213888 DRG1 SFI1 PISD PRR14L DEPDC5 YWHAH YWHAH-AS1 ENSG00000230866 FBXO7 LARGE1 HMGXB4 Z82244.2 MCM5 RASD2 RBFOX2 Z95114.4 AL022313.2 TXN2 FOXRED2 EIF3D IFT27 MPST TST
CARD10 CDC42EP1 GGA1 PDXP-DT PDXP LGALS1 TRIOBP ANKRD54 MIR658 EIF3L MICALL1 PICK1 SLC16A8 PLA2G6 MAFF CSNK1E KCNJ4 KDELR3 DDX17 DMC1 JOSD1 GTPBP1 SUN2 DNAL4 NPTXR
CBX6 APOBEC3B APOBEC3C ENSG00000284554 CBX7 PDGFB AL031590.1 RPL3 SNORD43 TAB1 MGAT3 ATF4 SACK1F TNRC6B ENSG00000261202 ADSL ENSG00000284431 SGSM3 MRTFA SLC25A17 ST13 XPNPEP3 RBX1 EP300-AS1 L3MBTL2
ZC3H7B TEF TOB2 ENSG00000289841 ACO2 PHF5A POLR3H DESI1 XRCC6 SNU13 C22orf46P MEI1 CCDC134 SREBF2 SHISA8 TNFRSF13C CENPM SEPTIN3 WBP2NL NAGA Z99716.2 NDUFA6-DT TCF20 ENSG00000182057 LINC01315
RRP7A SERHL2 RRP7BP POLDIP3 Z93241.1 RNU12 CYB5R3 ARFGAP3 PACSIN2 TTLL1 BIK MCAT TSPO TTLL12 EFCAB6 EFCAB6-DT SULT4A1 PNPLA3 SAMM50 PARVB RTL6 ARHGAP8 NUP50 NUP50-DT KIAA0930
SIRAL2 ATXN10 PPARA CDPF1 ENSG00000289858 TTC38 GTSE1 GTSE1-DT TRMU MIR3667HG BRD1 ZBED4 ALG12 CRELD2 BX539320.1 PIM3 MOV10L1 PANX2 TRABD TRABD-AS1 SELENOO TUBGCP6 ENSG00000288871 HDAC10 MAPK12
PPP6R2 NCAPH2 LMF2 SCO2 CHKB CHKB-DT MAPK8IP2 ENSG00000251322 TRNT1 CRBN SETMAR ENSG00000144455 ITPR1 ITPR1-DT LOC124906209 BHLHE40 BHLHE40-AS1 EDEM1 AC026202.2 AC026202.3 LMCD1 ENSG00000227110 RAD18 THUMPD3-AS1 SETD5
BRPF1 TADA3 ARPC4 ARPC4-TTLL3 JAGN1 CRELD1 EMC3 ENSG00000291224 ENSG00000180385 FANCD2 ENSG00000291078 VHL TATDN2 ENSG00000289763 ENSG00000272410 VGLL4 TAMM41 SYN2 TSEN2 MKRN2 CAND2 LINC02022 IQSEC1 ENSG00000223398 FBLN2
CHCHD4 TMEM43 XPC LSM3 SLC6A6 NR2C2 FGD5-AS1 MRPS25 RBSN ENSG00000289750 CAPN7 COL6A4P1 SH3BP5 BTD ANKRD28 DPH3 OXNAD1 LINC00690 PLCL2 TBC1D5 LOC105376975 RAB5A EFHB KAT2B SGO1
ENSG00000231304 UBE2E2 UBE2E2-DT UBE2E1 RPL15 NKIRAS1 NR1D2 THRB ENSG00000228791 RARB TOP2B MIR4442 NGLY1 OXSM SLC4A7 CMC1 STT3B ENSG00000288926 GPD1L CMTM7 CRTAP FBXL2 LOC124909362 UBP1 CLASP2
MLH1 EPM2AIP1 GOLGA4 CTDSPL ITGA9-AS1 VILL ACAA1 MYD88 OXSR1 ACVR2B EXOG SCN11A WDR48 SLC25A38 AC104850.2 RPSA RPL14 ZNF620 CTNNB1 ULK4 TRAK1 CCK VIPR1 SS18L2 SEC22C
ENSG00000289558 ZBTB47 ENSG00000230084 POMGNT2 SNRK ANO10 ABHD5 TCAIM AC104187.1 ZNF445 ENSG00000186448 ENSG00000233509 ZNF502 ZNF501 KIAA1143 KIF15 CDCP1 SACM1L ENSG00000230530 LZTFL1 AC099782.2 ALS2CL TMIE PRSS50 ENSG00000206549
ENSG00000226074 ENSG00000284672 CCDC12 NBEAL2 SETD2 ENSG00000227398 KIF9 KLHL18 PTPN23 PTPN23-DT SCAP CSPG5 SMARCC1 DHX30 MAP4 ZNF589 NME6 ENSG00000289043 PLXNB1 CCDC51 TMA7 ENSG00000164053 AC134772.1 TREX1 SHISA5
PFKFB4 UQCRC1 SLC26A6 CELSR3 ENSG00000228350 SLC25A20 ARIH2 ARIH2OS P4HTM LOC124909376 WDR6 DALRD3 NDUFAF3 IMPDH2 AC137630.3 QRICH1 ENSG00000290315 USP4 RHOA TCTA ENSG00000290318 NICN1 ENSG00000283189 DAG1 BSN
BSN-DT APEH GMPPB IP6K1 INKA1 TRAIP CAMKV MON1A RBM6 GNAI2 MIR5787 LINC03143 MIR6872 IFRD2 HYAL3 NAA80 HYAL2 RASSF1 RASSF1-AS1 ENSG00000235058 TMEM115 CACNA2D2 CISH MAPKAPK3 DOCK3
MIR4787 MANF ENSG00000288988 RBM15B DCAF1 RAD54L2 TEX264 LOC124906237 PCBP4 ABHD14B ENSG00000272762 DUSP7 POC1A ALAS1 PPM1M WDR82 PHF7 BAP1 NISCH GNL3 PBRM1 SPCS1 GLT8D1 NEK4 SFMBT1
ENSG00000280417 RFT1 PRKCD AC097015.1 TKT DCP1A CHDH IL17RB ACTR8 SELENOK ENSG00000289063 TASOR ARHGEF3 IL17RD APPL1 HESX1 ENSG00000174840 AC092418.2 SLMAP FLNB ABHD6 RPP14 HTD2 PXK PDHB
FHIT ATXN7 SCAANT1 LRIG1 KBTBD8 AC020655.1 SUCLG2 SUCLG2-DT EOGT ENSG00000244513 UBA3 FRMD4B MITF FOXP1 LOC105377155 ENSG00000163602 LOC124909396 GXYLT2 PPP4R2 LINC00960 GBE1 HTR1F LOC105377198 CGGBP1 C3orf38
PROS1 NSUN3 DHFR2 CRYBG3 ENSG00000282527 RIOX2 CPOX DCBLD2 AC091212.1 ENSG00000184220 FILIP1L NIT2 TMEM45A TFG SENP7 ZBTB11 ZBTB11-AS1 CEP97 NFKBIZ ALCAM CBLB ENSG00000288848 ENSG00000242759 DUBR LINC01990
CD47 CIP2A DZIP3 MORC1 ENSG00000244561 ENSG00000242242 NECTIN3 ABHD10 SLC35A5 ATG3 GTPBP8 AC074044.1 USF3 ZDHHC23 AC128687.2 ZBTB20 AC026341.1 ENSG00000288896 B4GALT4 POGLUT1 ADPRH ENSG00000272967 COX17 GPR156 LRRC58
BTNL12P NDUFB4 RABL3 GTF2E1 EAF2 IQCB1 FAM162A MIX23 WDR5B ENSG00000242531 WDR5B-DT KPNA1 LOC107984000 PARP9 DTX3L PARP15 HSPBAP1 SLC49A4 SEMA5B PDIA5 SEC22A ADCY5 HACD2 ENSG00000239523 CCDC14
KALRN UMPS ENSG00000288713 ITGB5 HEG1 ZNF148 ENSG00000289324 OSBPL11 FAM86JP LINC02614 AC092903.2 SLC41A3 SLC41A3-AS1 KLF15 ZXDC TXNRD3 CHCHD6 PLXNA1 TPRA1 MCM2 PODXL2 ENSG00000285600 ABTB1 SEC61A1 RNU2-37P
RUVBL1-AS1 RUVBL1 EEFSEC DNAJB8-AS1 GATA2 ENSG00000244300 RPN1 ACAD9 ACAD9-DT ISY1 ISY1-RAB43 ENSG00000288996 CNBP LOC105374101 HMCES AC137695.3 ENSG00000206417 H1-10 EFCAB12 MBD4 IFT122 PLXND1 TMCC1 TMCC1-DT COL6A5
ATP2C1 ASTE1 NEK11 MRPL3 LOC105374114 BCL2L12P1 UBA5 ACAD11 NPHP3 NPHP3-AS1 NPHP3-ACAD11 CDV3 TOPBP1 ENSG00000291042 SRPRB RYK ANAPC13 CEP63 ENSG00000288700 PPP2R3A MSL2 STAG1 STAG1-DT SLC35G2 NCK1
NCK1-DT CLDN18 DZIP1L NME9 MRAS FAIM PIK3CB NMNAT3 SLC25A36 PXYLP1 ENSG00000249540 ZBTB38 RASA2 ATP1B3 TFDP2 GK5 ATR PLS1 TRPC1 AC072028.1 PCOLCE2 PAQR9 PAQR9-AS1 U2SURP U2SURP-AS1
CHST2 DIPK2A PLSCR4 PLSCR1 GYG1 HLTF HLTF-AS1 RNF13 PFN2 SERP1 EIF2A ERICH6 ERICH6-AS1 ENSG00000244265 SIAH2 ENSG00000289005 MBNL1 MBNL1-AS1 RAP2B AC117394.2 ENSG00000289885 ARHGEF26 ARHGEF26-AS1 PLCH1 MISO1
SSR3 TIPARP LEKR1 LINC00881 ENSG00000289409 CCNL1 RNA5SP146 AC092944.1 SHOX2 RSRC1 MLF1 IQCJ-SCHIP1 IL12A IFT80 SMC4 TRIM59 TRIM59-IFT80 ENSG00000244009 KPNA4 KRT8P12 PPM1L ENSG00000260572 NMD3 PDCD10 GOLIM4
MECOM TERC Telomerase-vert GPR160 PHC3 PRKCI RPL22L1 EIF5A2 AC061708.1 TNIK ENSG00000279673 FNDC3B ECT2 TBL1XR1 ENSG00000240429 ZNF639 MFN1 GNB4 RPL29P34 TTC14 TTC14-DT LINC03184 ENSG00000145075 SOX2-OT ATP11B
ENSG00000240063 LAMP3 B3GNT5 MCF2L2 YEATS2 ABCC5 AC131235.3 ABCF3 VWA5B2 ALG3 EEF1AKMT4 EEF1AKMT4-ECE2 CAMK2N2 EIF4G1 CLCN2 POLR2H THPO MAGEF1 LOC107986163 VPS8 C3orf70 EHHADH MIR5588 TMEM41A TMEM41A-DT
IGF2BP2 TRA2B ETV5 DNAJB11 TBCCD1 EIF4A2 AC112907.3 RFC4 LINC02043 MCF2L2P1 ENSG00000289971 RPL39L PLAAT1 LINC02026 LINC02028 LOC102724877 ENSG00000289385 HES1 ENSG00000214145 ATP13A3 ENSG00000233058 ENSG00000231770 TMEM44 ENSG00000229334 LSG1
FAM43A LINC01972 LINC01968 XXYLT1 ACAP2 PPP1R2 AC069213.1 TNK2 TFRC PCYT1A DYNLT2B TM4SF19-AS1 ENSG00000272741 TM4SF19 ENSG00000273331 UBXN7 RNF168 FBXO45 WDR53 ENSG00000232065 NCBP2 NCBP2AS2 MELTF-AS1 MELTF DLG1
DLG1-AS1 RUBCN FYTTD1 DRC9 RPL35A LMLN ENSG00000226435 ENSG00000291192 ZNF721 ABCA11P ATP5ME MYL5 SLC49A3 PCGF3-AS1 ENSG00000289983 CPLX1 TMEM175 GAK DGKQ FGFRL1 ENSG00000273179 CTBP1 CTBP1-DT UVSSA FAM53A
SLBP TACC3 TMEM129 FGFR3 LETM1 NSD2 NELFA NICOL1 ASPNAT POLN HAUS3 ENSG00000290263 MXD4 RNF4 FAM193A TNIP2 SH3BP2 SLC75A1 ENSG00000249673 NOP14 GRK4 MSANTD1 RGS12 ADRA2C TMEM128
ENSG00000289032 LYAR ZBTB49 STX18 STX18-AS1 MSX1 STK32B EVC2 EVC JAKMIP1 C4orf50 JAKMIP1-DT PPP2R2C MAN2B2 MRFAP1 MRFAP1L2 LINC02482 MRFAP1L1 KIAA0232 TBC1D14 TADA2B CFAP184 GRPEL1 AFAP1 LOC389199
ABLIM2 ENSG00000290015 ACOX3 TRMT44 WDR1 RNA5SP155 ENSG00000289865 ZNF518B ENSG00000287154 NKX3-2 ENSG00000246095 BOD1L1 MIR5091 CPEB2-DT CPEB2 FBXL5 ZBED11 ENSG00000288606 TAPT1 TAPT1-AS1 ZEB2P1 QDPR NCAPG DCAF16 PACRGL
ENSG00000289201 DHX15 SEPSECS PI4K2B ENSG00000281501 ANAPC4 SEL1L3 RBPJ STIM2 STIM2-AS1 RELL1 PGM2 KLF3 ENSG00000231160 FAM114A1 MIR574 RFC1 UGDH UGDH-AS1 SMIM14 SMIM14-DT PDS5A N4BP2 ENSG00000205794 TMEM33
ENSG00000249771 SHISA3 ATP8A1 ENSG00000260519 GUF1 GNPDA2 COMMD8 LOC107986277 NFXL1 TEC SLAIN2 SLC10A4 FRYL DCUN1D4 USP46 USP46-DT DANCR LOC107986281 MIR4449 SNORA26 ERVMER34-1 RASL11B SCFD2 FIP1L1 ENSG00000282278
LNX1-AS2 KIT SRD5A3 ENSG00000288695 CLOCK ENSG00000272969 NMU EXOC1 CEP135 CRACD PAICS PPAT SRP72 ENSG00000289393 SPINK2 REST POLR2B NOA1 IGFBP7 IGFBP7-AS1 AC111197.1 CENPC YTHDC1 RUFY3 GRSF1
MOB1B MOB1B-AS1 DCK ADAMTS3 COX18 MTHFD2L AC093677.2 EREG G3BP2 NAAA NUP54 ENSG00000286074 SCARB2 FAM47E FAM47E-STBD1 STBD1 ENSG00000289515 SEPTIN11 ENSG00000289586 CNOT6L MRPL1 PAQR3 ENSG00000249307 ANTXR2 FGF5
CFAP299 RASGEF1B HNRNPD ENOPH1 HNRNPDL SEC31A THAP9 THAP9-AS1 COPS4 CDS1 C4orf36 AFF1 ENSG00000284968 KLHL8 HSD17B11 PKD2 ENSG00000289034 ABCG2 PPM1K PPM1K-DT HERC5 PYURF PIGY PIGY-DT HERC3
NAP1L5 TIGD2 SNCA SNCA-AS1 SMARCAD1 SMARCAD1-DT PDLIM5 ENSG00000289532 RAP1GDS1 ENSG00000214559 TSPAN5 ENSG00000260641 EIF4E AC019131.1 MTTP TRMT10A DNAJB14 H2AZ1 ENSG00000245322 SLC39A8 NFKB1 AF213884.3 UBE2D3 ENSG00000246560 CISD2
SLC9B1 SLC9B2 CENPE CXXC4-AS1 CXXC4 TET2 PPA2 GSTCD INTS12 PAPSS1 CYP2U1 CYP2U1-AS1 LEF1 LEF1-AS1 OSTC MCUB PLA2G12A ENSG00000288913 ELOVL6 FAM241A AP1AR ENSG00000260526 TIFA NEUROG2-AS1 CAMK2D
UGT8 SNHG8 SNORA24 PRSS12 SEC24D USP53 ENSG00000178636 PDE5A MAD2L1 ENSG00000250938 QRFPR ANXA5 EXOSC9 CCNA2 TRPC3 TRPC3-AS1 FGF2 AFG2A NUDT6 SPRY1 ENSG00000251526 HSPA4L PLK4 MFSD8 ABHD18
LARP1B PGRMC2 JADE1 SCLT1 C4orf33 PABPC4L SLC7A11 NOCT ELF2 ENSG00000288785 NDUFC1 NAA15 ENSG00000145391 AC112236.2 MAML3 CLGN ELMOD2 USP38 USP38-DT GAB1 GUSBP5 ANAPC10 ABCE1 ENSG00000285713 ENSG00000151611
LSM6 SLC10A7 ENSG00000288998 TMEM184C ENSG00000251298 PRMT9 ARHGAP10 NR3C2 ENSG00000287292 LRBA RPS3A FHIP1A FHIP1A-DT FBXW7 ARFIP1 TIGD4 FHDC1 ENSG00000287642 TRIM2 ENSG00000288637 MND1 TMEM131L TLR2 DCHS2 RBM46
RBM46-AS1 TMEM144 C4orf46 ETFDH PPID FNIP2 RAPGEF2 NAF1 NPY1R TMA16 TMEM192 KLHL2 DDX60 DDX60L PALLD AC080188.1 CBR4 ENSG00000251445 NEK1 CLCN3 HPF1 ENSG00000198948 AADAT GALNTL6 GALNT7-DT
HMGB2 ENSG00000288728 SAP30-DT SAP30 HAND2-AS1 HAND2 FBXO8 CEP44 HPGD ENSG00000251584 GLRA3 WDR17 SPCS3 ENSG00000289149 SPCS3-AS1 NEIL3 AGA WWC2 WWC2-AS2 CDKN2AIP ING2 ING2-DT IRF2 IRF2-DT AC099343.4
CASP3 PRIMPOL CENPU ACSL1 LINC02436 SNX25 LRP2BP ANKRD37 UFSP2 CFAP96 CCDC110 ENSG00000249679 SORBS2-AS1 CYP4V2 FLJ38576 FAT1 LOC105377603 FRG1 FRG1-DT SDHA CCDC127 ENSG00000260774 ENSG00000286001 ENSG00000248925 PDCD6
PDCD6-AHRR EXOC3 ENSG00000221990 SLC9A3-OT1 ENSG00000225138 SLC9A3 ENSG00000250385 AC116351.2 NKD2 SLC12A7 TERT CLPTM1L ENSG00000286388 LINC01511 ENSG00000279908 LPCAT1 ENSG00000271119 ENSG00000291055 ENSG00000188002 SDHAP3 ENSG00000288549 AC112176.1 MRPL36 NDUFS6 ENSG00000248118
MED10 ENSG00000287031 NSUN2 SRD5A1 TENT4A MTRR FASTKD3 LINC02226 MIR4458HG AC091965.1 LOC100419318 CMBL MARCHF6-DT MARCHF6 LINC02213 ANKRD33B DAP DAP-DT TRIO OTULINL ANKH ENSG00000272057 MYO10 C5orf22 DROSHA
PDZD2 GOLPH3 ENSG00000272086 MTMR12 ZFR SUB1 NPR3 TARS1 ENSG00000249572 AMACR ENSG00000289791 RAI14 TTC23L TTC23L-AS1 RAD1 BRIX1 DNAJC21 SKP2 LMBRD2 NADK2 NUP155 LIFR LIFR-AS1 OSMR ENSG00000249740
RICTOR ENSG00000289196 DAB2 ENSG00000289699 PTGER4 ENSG00000289540 TTC33 PRKAA1 ENSG00000288911 RPL37 ENSG00000248668 OXCT1 RIMOC1 FBXO4 ENSG00000177738 ANXA2R ZBTB35 HMGCS1 TMEM267 AC114956.3 PAIP1 NNT ENSG00000248092 MRPS30 MRPS30-DT
ENSG00000287540 PELO-AS1 MOCS2 MOCS2-DT ARL15 ENSG00000288957 SNX18 MCIDAS CCNO CCNO-DT SLC38A9 IL6ST IL6ST-DT MAP3K1 SETD9 GPBP1 ENSG00000289152 DEPDC1B ENSG00000287434 ELOVL7 ENSG00000288936 ZSWIM6 KIF2A ENSG00000288643 DIMT1
IPO11 SHISAL2B PPWD1 CENPK TRIM23 TRAPPC13 SHLD3 NLN SGTB ENSG00000269961 SREK1 AC025442.1 MAST4 ENSG00000229666 PIK3R1 SLC30A5 CCNB1 AC010273.2 CENPH ENSG00000280187 KGD4 CCDC125 TAF9 AK6 RAD17
MRPS27 TNPO1 ENSG00000249085 FCHO2 ENSG00000272081 BTF3 ENSG00000272525 HEXB ENC1 GCNT4 ANKRD31 CERT1 POLK IQGAP2 F2R ENSG00000225407 ENSG00000289924 AGGF1 ENSG00000285000 WDR41 TBCA LHFPL2 JMY HOMER1 SERINC5
ENSG00000288741 ZFYVE16 ENSG00000289317 FAM151B FAM151B-DT MSH3 DHFR AC026726.1 ATG10 VCAN RASA1 ENSG00000289462 TMEM161B TMEM161B-DT MEF2C MEF2C-AS1 CETN3 CETN3-AS1 POLR3G MBLAC2 AC123595.1 AC123595.2 ARRDC3-AS1 ARRDC3 ARB2A
ARB2A-DT SLF1 KIAA0825 AC025766.1 MCTP1 ARSK SKIC3 RFESD RHOBTB3 CAST AC009126.1 LNPEP RGMB RGMB-AS1 CHD1 PAM GIN1 PPIP5K2 MACIR NUDT12 FBXL17 ENSG00000286503 ENSG00000272523 ENSG00000289260 PJA2
MAN2A1 SLC25A46 TSLP WDR36 AC008572.1 CAMK4 STARD4 STARD4-AS1 NREP ENSG00000224032 SNORA13 EPB41L4A EPB41L4A-DT SRP19 REEP5 DCP2 YTHDC2 TRIM36 PGGT1B AC008494.3 CCDC112 FEM1C ATG12 AP3S1 COMMD10
ENSG00000271918 DMXL1 ENSG00000249494 TNFAIP8 HSD17B4 PRR16 SNX2 SNX24 AC113398.2 PHAX LMNB1 LMNB1-DT MARCHF3 C5orf63 ENSG00000279446 AC011416.3 PRRC1 SLC12A2 SLC12A2-DT SLC27A6 ISOC1 HINT1 LYRM7 CDC42SE2 RAPGEF6
FNIP1 ENSG00000273217 ENSG00000279584 ACSL6 ENSG00000231585 ENSG00000281938 P4HA2 PDLIM4 SLC22A5 MIR3936HG ENSG00000197536 ENSG00000283782 IRF1 RAD50 SEPTIN8 SHROOM1 HSPA4 ENSG00000279691 AC113410.4 VDAC1 AC008608.2 TCF7 SKP1 PPP2CA MIR3661
ENSG00000270177 ENSG00000272772 CDKL3 UBE2B ENSG00000273345 JADE2 SAR1B SEC24A CAMLG C5orf24 PCBD2 ENSG00000279799 PITX1-AS1 MACROH2A1 AC026691.1 VTRNA2-1 Vault-3 SMAD5 ENSG00000275646 CDC25C ENSG00000289267 EGR1 HSPA9 MATR3 PAIP2
UBE2D2 CXXC5 CXXC5-AS1 PSD2-AS1 ENSG00000250692 PURA LOC124900193 CYSTM1 HBEGF ANKHD1 ANKHD1-DT ANKHD1-EIF4EBP3 EIF4EBP3 APBB3 SLC35A4 TMCO6 HARS2 HARS1 DIAPH1 ENSG00000228737 RELL2 HDAC3 DELE1 GNPDA1 NDFIP1
SPRY4 LINC01844 ARHGAP26 NR3C1 YIPF5 KCTD16 PRELID2 LARS1 RBM27 RBM27-POU4F3 TCERG1 FBXO38 ENSG00000247199 SH3TC2 MIR584 SH3TC2-DT ABLIM3 AFAP1L1 GRPEL2 ENSG00000285736 PCYOX1L ENSG00000253618 PPARGC1B SLC26A2 HMGXB3
TIGD6 TCOF1 RPS14 RBM22 DCTN4 SMIM3 IRGM ZNF300 ANXA6 AC008641.1 CCDC69 GM2A ATOX1 LOC100652758 G3BP1 GALNT10 SAP30L SAP30L-AS1 LARP1 FAXDC2 CNOT8 GEMIN5 HAVCR2 MED7 THG1L
LSM11 IL12B ENSG00000249738 PWWP2A C1QTNF2 ZBED8 SLU7 HMMR NUDCD2 MAT2B LOC102546299 RARS1 DOCK2 NPM1 MIR3912 UBTD2 NEURL1B ERGIC1 RPL26L1 RPL26L1-AS1 ATP6V0E1 CREBRF BOD1 SFXN1 CPLX2
NOP16 HIGD2A CLTB FAF2 RNF44 CDHR2 GPRIN1 SNCB EIF4E1B MIR4281 AC113391.2 UIMC1 ZNF346 FGFR4 NSD1 RAB24 PRELID1 MXD3 LMAN2 GRK6 PRR7 ENSG00000246334 PDLIM7 FAM193B ENSG00000272459
B4GALT7 N4BP3 RMND5B NHP2 ENSG00000289726 HNRNPAB ENSG00000289390 PHYKPL COL23A1 ZNF354A ZNF354B ZNF354C ENSG00000290043 RUFY1 HNRNPH1 CANX MAML1 MGAT4B MRNIP MRNIP-DT RNF130 RASGEF1C GFPT2 CNOT6 FLT4
MGAT1 ENSG00000280161 ZFP62 FOXO1B LINC01962 ENSG00000250222 TRIM7 AC008443.9 MIR4638 TRIM41 ENSG00000233937 DUSP22 ENSG00000287265 EXOC2 ENSG00000271727 GMDS GMDS-DT LINC01600 LINC02521 WRNIP1 SERPINB1 SERPINB9 SERPINB6 LINC01011 NQO2
NQO2-AS1 ENSG00000271361 ENSG00000288612 RIPK1 ENSG00000272277 TUBB2A TUBB2B ENSG00000288840 PSMG4 SLC22A23 PXDC1 ENSG00000270504 PRP4K AL138831.1 ECI2 ECI2-DT AL136309.4 CDYL-AS1 CDYL LYRM4-AS1 RREB1 SSR1 RIOK1 CAGE1 SNRNP48
BMP6 TXNDC5 BLOC1S5 BLOC1S5-TXNDC5 SLC35B3 ENSG00000285219 TFAP2A AL358777.1 PAK1IP1 C6orf52 TMEM14B TMEM14B-DT ENSG00000272162 MAK ELOVL2 ELOVL2-AS1 SMIM13 TMEM170B PHACTR1 ENSG00000145979 ENSG00000289257 GFOD1 ENSG00000237786 SIRT5 NOL7
ENSG00000261071 RANBP9 MCUR1 CD83 ENSG00000234261 ENSG00000271888 JARID2 DTNBP1 MYLIP GMPR ATXN1 ENSG00000229931 ENSG00000286631 FAM8A1 ENSG00000286885 NUP153 ENSG00000272269 DEK LNC-LBCS MBOAT1 ENSG00000227803 E2F3 ENSG00000289981 CDKAL1 MRS2
ALDH5A1 TDP2 ACOT13 C6orf62 LINC02828 GMNN CARMIL1 LINC02980 H4C1 H4C2 H1-2 HFE H4C3 H2AC6 H2BC4 H1-4 ENSG00000291338 H2BC5 H2BC6 H4C4 ENSG00000216331 H3C4 H2AC9P H3C7 H4C8
ENSG00000289447 BTN2A3P HMGN4 LOC105374988 LINC00240 ENSG00000287966 H2BC11 H2AC11 H2BC12 H2AC12 MIR3143 ZNF184 AL021918.5 AL021918.3 H2BC13 H2AC13 ENSG00000217862 H2BC15 H2AC15 H2BC16P H3C12 H2BC17 H2AC17 ZKSCAN8 ENSG00000176933
ZSCAN9 ZSCAN12 ENSG00000286819 Z98745.2 ENSG00000225173 LINC01623 ENSG00000224157 TRIM27 GABBR1 POLR1H POLR1HASP ENSG00000278773 TRIM26 TRIM39 HCG18 RPP21 ENSG00000229068 GNL1 PRR3 MRPS18B PPP1R10 MDC1 TUBB FLOT1 ENSG00000272273
DDR1 GTF2H4 ENSG00000288473 VARS2 PSORS1C1 TCF19 CCHCR1 HCG27 AL662844.4 MICA ENSG00000288587 MICB DDX39B DDX39B-AS1 SNORD84 PRRC2A ENSG00000289375 APOM BAG6 C6orf47 GPANK1 CSNK2B ENSG00000263020 DDAH2 CLIC1
MSH5 MSH5-SAPCD1 VARS1 ENSG00000289637 HSPA1B ENSG00000289829 SNORD48 SNHG32 NEU1 C2 ZBTB12 SKIC2 NELFE WHR1 DXO FKBPL RNF5 AGPAT1 GPSM3 ENSG00000225914 PSMB9 TAP1 BRD2 AL645941.1 AL645941.3
SLC39A7 RXRB HSD17B8 MIR219A1 RING1 ENSG00000288751 HCG25 ENSG00000289975 PFDN6 WDR46 RGL2 ENSG00000289100 PHF1 SYNGAP1 ZBTB9 ENSG00000274259 ITPR3 UQCC2 GRM4 HMGA1 NUDT3 RPS10 RPS10-NUDT3 PACSIN1 SNRPC
BLTP3A TAF11 TCP11 ZNF76 DEF6 PPARD FANCE FKBP5 CLPSL2 SRPK1 MAPK14 BRPF3 ENSG00000246982 KCTD20 PXT1 SRSF3 CDKN1A DINOL C6orf89 MTCH1 PIM1 RNF8 CCDC167 GLO1 KCNK5
MOCS1 TUBBP9 NFYA OARD1 FOXP4 FOXP4-AS1 TFEB USP49 BYSL MED20 ENSG00000288721 CCND3 TAF8 TRERF1 CNPY3 ENSG00000287825 KLHDC3 MEA1 RRP36 SRF CRIP3 ZNF318 ENSG00000287055 DLK2 TJAP1
POLR1C LRRC73 XPO5 POLH GTPBP2 MAD2L1BP MRPS18A VEGFA SCIRT TMEM63B MRPL14 SLC29A1 HSP90AB1 SLC35B2 NFKBIE DRC5 CDC5L SUPT3H RUNX2 ENSG00000271857 CYP39A1 SLC25A27 TDRD6 TDRD6-AS1 TNFRSF21
CD2AP ENSG00000270761 MCM3 EFHC1 PAQR8 TRAM2 TRAM2-AS1 ENSG00000216775 LOC730101 TMEM14A GSTA4 RN7SK FBXO9 LOC128031835 ELOVL5 GCLC DST BEND6 KIAA1586 BAG2 ENSG00000226803 RAB23 PRIM2 PTP4A1 AL135905.1
LOC128125822 PHF3 ADGRB3 ENSG00000230910 LMBRD1 COL19A1 FAM135A FAM135A-AS1 SDHAF4 SMAP1 B3GAT2 KHDC1 KHDC1-AS1 ENSG00000243501 ENSG00000235174 EEF1A1 ENSG00000229862 CD109 CD109-AS1 CDC50A TMEM30A-DT MYO6 MEI4 HMGN3 HMGN3-AS1
SH3BGRL2 TTK BCKDHB TENT5A TPBG ENSG00000286875 DOP1A ME1 MRAP2 CEP162 SNX14 SYNCRIP ENSG00000271793 SNHG5 ZNF292 LOC124901355 ORC3 RARS2 SPACA1 AL136096.1 RNGTT ENSG00000280277 ENSG00000289931 PNRC1 PNRC1-DT
PM20D2 PM20D2-AS1 ANKRD6 MDN1 BACH2 ENSG00000260271 MAP3K7 MANEA MANEA-DT UFL1 ENSG00000233797 GPR63 NDUFAF4 KLHL32 POU3F2 FBXL4 PNISR ENSG00000228506 USP45 CCNC ASCC3 ENSG00000260000 HACE1 ENSG00000271099 LIN28B
LIN28B-AS1 ENSG00000290011 POPDC1 POPDC1-AS1 POPDC3 PREP ENSG00000286084 PRDM1 ATG5 MTRES1 BEND3 PDSS2 SEC63 OSTM1 SNX3 ENSG00000286562 ENSG00000287044 FOXO3 SESN1 CEP57L1 SMPD2 PPIL6 MICAL1 ZBTB24 ZBTB24-DT
FIG4 AK9 WASF1 CDC40 CDK19 AMD1 GTF3C6 RPF2 SLC16A10 SLC60A2 SLC60A2-DT REV3L TRAF3IP2-AS1 FYN FYN-DT MARCKS HDAC2 ENSG00000228624 NT5DC1 LOC124901385 DSE TSPYL4 TSPYL1 DCBLD1 GOPC
CEP85L ASF1A MCM9 AL137009.1 FAM184A MAN1A1 AL078600.1 HSF2 PKIB SMPDL3A RNF217 RNF217-AS1 TPD52L1 HEY2 NCOA7 HINT3 RNF146 ECHDC1 PTPRK ENSG00000289190 SAMD3 TMEM200A EPB41L2 AKAP7 MED23
ENPP3 ENPP1 SLC18B1 RPS12 TBPL1 SGK1 MYB AHI1 AHI1-DT BCLAF1 LOC124901408 AL023284.4 MAP7 MAP7-AS1 MAP3K5 SLC35D3 TNFAIP3 ENSG00000237499 PERP HEBP2 ENSG00000215878 CCDC28A CCDC28A-AS1 REPS1 ABRACL
HECA CITED2 VTA1 NMBR HIVEP2 ENSG00000232618 AIG1 ENSG00000229017 PEX3 ADAT2 RNA5SP221 PHACTR2 LTV1 PLAGL1 HYMAI SF3B5 STX11 UTRN FBXO30 EPM2A-DT RAB32 ENSG00000289851 STXBP5-AS1 STXBP5 SAMD5
PPIL4 GINM1 KATNA1 LATS1 LOC645967 NUP43 PCMT1 LRP11 RAET1E-AS1 ULBP2 ULBP1 RAET1K PPP1R14C MTHFD1L AKAP12 DCPH1 RMND1 FBXO5 AL080276.2 MTRF1L ENSG00000288520 SCAF8 TFB1M ARID1B MIR4466
AL355297.2 TMEM242 ENSG00000271040 ZDHHC14 AL117344.2 SNX9 SYNJ2 SERAC1 GTF2H5 TMEM181 DYNLT1 EZR EZR-AS1 LINC02901 RSPH3 TAGAP-AS1 SOD2 WTAP ACAT2 SOD2-OT1 TCP1 IGF2R LPAL2 AL109933.5 AGPAT4
PACRG PRKN QKI ENSG00000270419 SFT2D1 LOC100289495 MPC1 ENSG00000261420 RPS6KA2 RNASET2 ENSG00000249141 CEP43 Z94721.1 ENSG00000272980 Z94721.3 ENSG00000226445 AL135910.1 WDR27 C6orf120 ENSG00000285733 PHF10 AL354892.1 ERMARD DYNLT2 LINC00574
FAM120B LINC03014 LINC03015 FAM20C LOC105375118 PDGFA PDGFA-DT PRKAR1B DNAAF5 SUN1 GET4 ADAP1 CHLSN ZFAND2A ZFAND2A-DT MICALL2 ENSG00000225981 INTS1 MAFK TMEM184A PSMG3 PSMG3-AS1 ELFN1 NUDT1 MRM2
ENSG00000286192 SNX8 EIF3B CHST12 LFNG TTYH3 SDK1 FOXK1 AP5Z1 RNF216P1 WIPI2 TNRC18 AC092171.4 ENSG00000273084 FBXL18 ACTB RNF216 AIMP2 PMS2 CYTH3 RAC1 DAGLB KDELR2 ZNF316 ZNF12
ENSG00000290835 C1GALT1 RPA3 UMAD1 ENSG00000283549 GLCCI1 ICA1 ENSG00000229970 ENSG00000244239 NXPH1 ENSG00000283117 VWDE SCIN LOC107986768 ARL4A ETV1 MEOX2 CRPPA ANKMY2 BZW2 TSPAN13 HDAC9 AC003986.3 POLR1F ITGB8
SP8 CDCA7L ENSG00000105889 TOMM7 ENSG00000286703 SNHG26 KLHL7 ENSG00000230658 NUP42 IGF2BP3 ENSG00000289109 CCDC126 STK31 PALS2 GSDME OSBPL3 CYCS ENSG00000288962 NFE2L3 CBX3 HNRNPA2B1 LINC02981 SKAP2 HIBADH WIPF3
PLEKHA8 ZNRF2 NOD1 GGCT CRHR2 LSM5 AVL9 ENSG00000237004 KBTBD2 RP9P FKBP9 BBS9 RP9 DPY19L1 DPY19L2P1 SEPTIN7 SEPTIN7-DT EEPD1 MATCAP2 ANLN EPDR1 STARD3NL TRG-AS1 YAE1-DT YAE1
RALA AC004837.4 CDK13 ENSG00000259826 C7orf25 PSMA2 MRPL32 ENSG00000256646 HECW1 AC005537.1 STK17A COA1 BLVRA MRPS24 URGCP URGCP-MRPS24 UBE2D4 DBNL ENSG00000288746 POLM AEBP1 POLD2 GCK YKT6 NUDCD3
DDX56 TMED4 AC004938.2 OGDH PPIA H2AZ2 H2AZ2-DT PURB AC004854.2 CCM2 ADCY1 LINC03211 HUS1 UPP1 IKZF1 FIGNL1 ENSG00000290114 GRB10 ENSG00000280890 LANCL2 VOPP1 ZNF713 ENSG00000249773 NIPSNAP2 CCT6A
PSPH SUMF2 ENSG00000289108 GUSB ASL CRCP ENSG00000290090 KCTD7 ENSG00000284461 LOC100996437 RABGEF1 AC027644.3 ENSG00000291153 PMS2P4 AUTS2 CT66 POM121 AC211476.2 FZD9 BAZ1B BCL7B TBL2 MLXIPL VPS37D BUD23
DNAJC30 ABHD11 EIF4H RFC2 CLIP2 ENSG00000287815 GTF2IRD1 GTF2I HIP1 RHBDD2 POR MIR4651 HSPB1 ENSG00000289059 GSAP ENSG00000273341 PTPN12 RSBN1L APTR PHTF2 TMEM60 ELAPOR2 DMTF1 DMTF1-AS1 TMEM243
CROT TP53TG1 ENSG00000273623 ENSG00000276185 ABCB4 DBF4 SLC25A40 SRI AC003991.1 ZNF804B DPY19L2P4 STEAP1 STEAP2 STEAP2-AS1 CLDN12 ENSG00000273299 CDK14 AC002456.1 FZD1 MTERF1 LOC112267986 AKAP9 CYP51A1 CYP51A1-AS1 ANKIB1
KRIT1 ENSG00000285953 ENSG00000289027 PEX1 RBM48 FAM133B CDK6 CDK6-AS1 CASD1 SGCE PEG10 PON2 PDK4 ENSG00000231170 SLC25A13 SEM1 LMTK2 TECPR1 BAIAP2L1 TRRAP ARPC1B PTCD1 CPSF4 ZNF789 ZNF655
ENSG00000272647 ZKSCAN1 ZNF3 MCM7 AP4M1 MBLAC1 AC073842.2 LAMTOR4 ENSG00000288976 TRAPPC14 STAG3 GPC2 ZCWPW1 MEPCE PPP1R35 PPP1R35-AS1 AC092849.2 AGFG2 PCOLCE PCOLCE-AS1 ACTL6B GNB2 GIGYF1 POP7 TRIP6
MIR6875 SRRT UFSP1 TRIM56 AP1S1 VGF PLOD3 FIS1 ENSG00000288749 CUX1 SH2B2 ALKBH4 LRWD1 MIR5090 FAM185A AC105052.5 FBXL13 ARMC10 DNAJC2 PSMC2 SLC26A5 RELN ORC5 ENSG00000228393 SRPK2
PUS7 EFCAB10 ATXN7L1 SYPL1 NAMPT NAMPT-AS1 CCDC71L PRKAR2B HBP1 BCAP29 AC004839.2 CBLL1 CBLL1-AS1 LAMB1 PNPLA8 DNAJB9 THAP5 IMMP2L DOCK4 ZNF277 IFRD1 LOC128031837 ENSG00000288640 TMEM168 SMIM30
ENSG00000289630 TES ENSG00000279086 CAV2-DT CAV2 CAV1 MET ENSG00000004866 ST7-OT4 ST7-AS1 ENSG00000273596 ENSG00000288635 ENSG00000273571 TSPAN12 ING3 FAM3C CADPS2 WASL WASL-DT GRM8 ZNF800 GCC1 ARF5 SND1 ENSG00000240790
RBM28 RNU7-27P PRRT4 IMPDH1 HILPDA HILPDA-AS1 ENSG00000273184 METTL2B FLNC AHCYL2 STRIP2 SMKR1 NRF1 AC078846.1 LOC105375501 ENSG00000290319 AC084864.1 TMEM209 SSMEM1 CPA1 CEP41 MEST KLF14 LINC-PINT MKLN1
MKLN1-AS CHCHD3 RNU6-92P EXOC4 BPGM AGBL3 CYREN AC083862.3 CNOT4 STMP1 MTPN CREB3L2 TRIM24 KIAA1549 ZC3HAV1 IFT56 UBN2 LUC7L2 FMC1 FMC1-LUC7L2 AC083880.1 TBXAS1 HIPK2 KDM7A KDM7A-DT
MKRN1 ADCK2 NDUFB2 NDUFB2-AS1 BRAF MRPS33 AGK AGK-DT SSBP1 WEE2-AS1 EPHB6 GSTK1 CASP2 ENSG00000231840 ZYX FAM131B-AS2 TCAF1 TPK1 CNTNAP2 CUL1 AC005229.4 EZH2 ENSG00000286171 AC073140.2 RNY1
ZNF398 ZNF282 ZNF783 AC073314.1 ZNF767P KRABD3 ATP6V0E2 ATP6V0E2-AS1 REPIN1 LOC728743 ENSG00000289052 KCNH2 SLC4A2 LOC128092247 AGAP3 GBX1 CHPF2 SMARCD3 AC005486.1 RHEB PRKAG2 ENSG00000239911 GALNT11 Metazoa_SRP KMT2C
LINC01003 XRCC2 ACTR3B ENSG00000289146 HTR5A INSIG1 INSIG1-DT EN2-DT EN2 RBM33 RBM33-DT AC009403.2 RNF32 RNF32-DT LMBR1 NOM1 MNX1 UBE3C ENSG00000280266 PTPRN2 NCAPG2 ESYT2 TDRP CLN8 CLN8-AS1
KBTBD11-OT1 ARHGEF10 MCPH1 MCPH1-DT AGPAT5 ENSG00000249898 GS1-24F4.2 XKR5 AC087269.3 CLDN23 MFHAS1 ERI1 MSRA ENSG00000260093 AC034111.2 PRSS51 ENSG00000253695 PINX1 ENSG00000269954 NEIL2 LONRF1 TRMT9B DLC1 C8orf48 TUSC3
